# abnormal UDP-galactose transmembrane transport

Organism: Schizosaccharomyces pombe
Source: PomBase single-locus phenotype annotations

A cellular process phenotype observed in the vegetative growth phase of the life cycle in which UDP-galactose transmembrane transport is abnormal.

Genes whose perturbation gives this phenotype (1):
- gms1 (Golgi UDP-galactose transmembrane transporter Gms1): gms1-1 (amino_acid_mutation, Not assayed or wild type, Substance quantification) PMID:11378902; gms1-A258E (amino_acid_mutation, Not assayed or wild type, Substance quantification) PMID:11378902

Identifier: FYPO:0003292
Synonyms: abnormal UDP-galactose transmembrane transport during vegetative growth
Parent terms: is a transport phenotype during vegetative growth; is a abnormal transport
